Organism: Homo sapiens
Source: GeneSigDB
Tissue: Breast
Study organism: Human
Platform: affy_U133Plus2
Source paper: PMID 20521089, Table41

Genes (24):
AKR1C2 ALDH1A3 CHST15 CLIC3 DDR1 EMP3 EPAS1 F11R ITGB4 JUP KRT17 KRT5 LAD1 LAMC2 LITAF LSR PMP22 PYCARD RAB25 S100A14 SH3YL1 SLPI SPINT1 VIM

Signature: Breast_Blick10_35genes_CD24_BasalB
Table 4 Genes which had expression profiles significantly correlated to CD24 expression within cell lines constituting the Basal B group
